Gene list: organelle fission (GO:0048285)
Species: Drosophila melanogaster
Database: FlyEnrichr library GO Biological Process 2018
Set type: genes annotated to a Gene Ontology biological process

Genes (16):
alphaTub67C CG7772 Drp1 Fis1 fog gammaTub23C gammaTub37C Gdap1 Itpr Opa1 park Pex11 Pink1 shi Trl wupA
